# gga-miR-7478-5p

Organism: Gallus gallus
Source: miRDB v6.0
Method: targets predicted by MirTarget, scored from 50 to 100; a score above 80 is most likely real

Predicted targets, score 80 to 90 (33):
- AGO4 (argonaute 4, RISC catalytic component)
- ARGLU1 (arginine and glutamate rich 1)
- B3GNT5 (UDP-GlcNAc:betaGal beta-1,3-N-acetylglucosaminyltransferase 5)
- CARMIL1 (capping protein regulator and myosin 1 linker 1)
- CDC23 (cell division cycle 23)
- CHD2 (chromodomain helicase DNA binding protein 2)
- COMMD5 (COMM domain containing 5)
- CRB2 (crumbs 2, cell polarity complex component)
- DENND2D (DENN domain containing 2D)
- ENTREP2 (endosomal transmembrane epsin interactor 2)
- ESRP1 (epithelial splicing regulatory protein 1)
- FAM46D (family with sequence similarity 46 member D)
- GCNT2 (glucosaminyl (N-acetyl) transferase 2)
- GPR15 (G protein-coupled receptor 15)
- GPR180 (G protein-coupled receptor 180)
- GRHL3 (grainyhead like transcription factor 3)
- ITGA6 (integrin subunit alpha 6)
- LEXM (lymphocyte expansion molecule)
- LGMN (legumain)
- LNPEP (leucyl and cystinyl aminopeptidase)
- MBLAC2 (metallo-beta-lactamase domain containing 2)
- MIER3 (MIER family member 3)
- MRPS16 (mitochondrial ribosomal protein S16)
- PDZRN3 (PDZ domain containing ring finger 3)
- PIM3 (pim-3 oncogene)
- PLA1A (phospholipase A1 member A)
- SLC26A5 (solute carrier family 26 member 5)
- SLC37A4 (solute carrier family 37 member 4)
- SS18L1 (SS18L1, nBAF chromatin remodeling complex subunit)
- STX10 (syntaxin 10)
- TMEM175 (transmembrane protein 175)
- VILL (villin like)
- ZNF488 (zinc finger protein 488)

Predicted targets, score 90 to 100 (8):
- ABCC4 (ATP binding cassette subfamily C member 4)
- ARFIP1 (ADP ribosylation factor interacting protein 1)
- BRE (brain and reproductive organ-expressed (TNFRSF1A modulator))
- CAV3 (caveolin 3)
- KATNBL1 (katanin regulatory subunit B1 like 1)
- PEPD (peptidase D)
- SNAP29 (synaptosome associated protein 29)
- TRIAP1 (TP53 regulated inhibitor of apoptosis 1)

Transcript models since retired from RefSeq, score 80 or more (34):
XM_004937703 XM_004937706 XM_015274682 XM_015275227 XM_015276326 XM_015276328 XM_015276330 XM_015277070 XM_015277955 XM_015277959 XM_015277961 XM_015277962 XM_015280478 XM_015280479 XM_015280922 XM_015283899 XM_015286401 XM_015286402 XM_015286403 XM_015286404 XM_015286405 XM_015286406 XM_015286407 XM_015286408 XM_015286409
XM_015286410 XM_015286411 XM_015287341 XM_015287696 XM_015288442 XM_015291415 XM_015291416 XM_015296702 XM_416397
